Organism: Mus musculus
Source: Alliance of Genome Resources disease annotations
Evidence codes: IEA electronic annotation

Associated genes (114):
- Gstm6 (glutathione S-transferase, mu 6): implicated via orthology, IEA based on GSTM1 (Hsa)
- H2-M2 (histocompatibility 2, M region locus 2): implicated via orthology, IEA based on HLA-B (Hsa)
- Il13 (interleukin 13): marker via orthology, IEA based on IL13 (Hsa)
- Gstm3 (glutathione S-transferase, mu 3): implicated via orthology, IEA based on GSTM1 (Hsa)
- H2-Eb2 (histocompatibility 2, class II antigen E beta2): implicated via orthology, IEA based on HLA-DRB1 (Hsa)
- Cxcl1 (C-X-C motif chemokine ligand 1): marker via orthology, IEA based on CXCL1 (Hsa)
- Abcb1a (ATP-binding cassette, sub-family B member 1A): marker via orthology, IEA based on ABCB1 (Hsa)
- H2-Q6 (histocompatibility 2, Q region locus 6): implicated via orthology, IEA based on HLA-B (Hsa)
- Il5ra (interleukin 5 receptor, alpha): marker via orthology, IEA based on IL5RA (Hsa)
- Gstm1 (glutathione S-transferase, mu 1): implicated via orthology, IEA based on GSTM1 (Hsa)
- Nos2 (nitric oxide synthase 2, inducible): marker via orthology, IEA based on NOS2 (Hsa)
- Tnf (tumor necrosis factor): implicated via orthology, IEA based on TNF (Hsa)
- Ptgs1 (prostaglandin-endoperoxide synthase 1): marker via orthology, IEA based on PTGS1 (Hsa)
- Il1a (interleukin 1 alpha): implicated via orthology, IEA based on IL1A (Hsa)
- Ang3 (angiogenin, ribonuclease A family, member 3): marker via orthology, IEA based on ANG (Hsa)
- Vegfa (vascular endothelial growth factor A): marker via orthology, IEA based on VEGFA (Hsa)
- Tnfrsf1a (tumor necrosis factor receptor superfamily, member 1a): marker via orthology, IEA based on TNFRSF1A (Hsa)
- Chit1 (chitinase 1): marker via orthology, IEA based on CHIT1 (Hsa)
- Fas (Fas cell surface death receptor): marker via orthology, IEA based on FAS (Hsa)
- Tnfrsf1b (tumor necrosis factor receptor superfamily, member 1b): marker via orthology, IEA based on TNFRSF1B (Hsa)
- Chil5 (chitinase-like 5): marker via orthology, IEA based on CHIA (Hsa)
- Fgf1 (fibroblast growth factor 1): marker via orthology, IEA based on FGF1 (Hsa)
- Mmp2 (matrix metallopeptidase 2): marker via orthology, IEA based on MMP2 (Hsa)
- Mmp1b (matrix metallopeptidase 1b (interstitial collagenase)): marker via orthology, IEA based on MMP1 (Hsa)
- Ccr2 (C-C motif chemokine receptor 2): marker via orthology, IEA based on CCR2 (Hsa)
- Ptgs2 (prostaglandin-endoperoxide synthase 2): marker via orthology, IEA based on PTGS2 (Hsa)
- Ccl2 (C-C motif chemokine ligand 2): marker via orthology, IEA based on CCL2 (Hsa)
- Jun (Jun proto-oncogene, AP-1 transcription factor subunit): marker via orthology, IEA based on JUN (Hsa)
- Stat3 (signal transducer and activator of transcription 3): implicated via orthology, IEA based on STAT3 (Hsa)
- Chia1 (chitinase, acidic 1): marker via orthology, IEA based on CHIA (Hsa)
- H2-Q8 (histocompatibility 2, Q region locus 8): implicated via orthology, IEA based on HLA-B (Hsa)
- Mmp9 (matrix metallopeptidase 9): implicated via orthology, IEA based on MMP9 (Hsa) | marker via orthology, IEA based on MMP9 (Hsa)
- Pde4d (phosphodiesterase 4D, cAMP specific): implicated via orthology, IEA based on PDE4D (Hsa)
- H2-M10.4 (histocompatibility 2, M region locus 10.4): implicated via orthology, IEA based on HLA-B (Hsa)
- Ccl20 (C-C motif chemokine ligand 20): marker via orthology, IEA based on CCL20 (Hsa)
- Muc5ac (mucin 5, subtypes A and C, tracheobronchial/gastric): marker via orthology, IEA based on MUC5AC (Hsa)
- H2-Q7 (histocompatibility 2, Q region locus 7): implicated via orthology, IEA based on HLA-B (Hsa)
- Il16 (interleukin 16): marker via orthology, IEA based on IL16 (Hsa)
- Ang5 (angiogenin, ribonuclease A family, member 5): marker via orthology, IEA based on ANG (Hsa)
- Il21 (interleukin 21): marker via orthology, IEA based on IL21 (Hsa)
- Itgal (integrin alpha L): marker via orthology, IEA based on ITGAL (Hsa)
- Anxa1 (annexin A1): marker via orthology, IEA based on ANXA1 (Hsa)
- Ang4 (angiogenin, ribonuclease A family, member 4): marker via orthology, IEA based on ANG (Hsa)
- Tgfb1 (transforming growth factor, beta 1): marker via orthology, IEA based on TGFB1 (Hsa)
- Il10 (interleukin 10): marker via orthology, IEA based on IL10 (Hsa)
- Cat (catalase): marker via orthology, IEA based on CAT (Hsa)
- Tlr4 (toll-like receptor 4): marker via orthology, IEA based on TLR4 (Hsa)
- Bdnf (brain derived neurotrophic factor): marker via orthology, IEA based on BDNF (Hsa)
- Tlr2 (toll-like receptor 2): marker via orthology, IEA based on TLR2 (Hsa)
- Kdr (kinase insert domain protein receptor): marker via orthology, IEA based on KDR (Hsa)
- Crlf2 (cytokine receptor-like factor 2): marker via orthology, IEA based on CRLF2 (Hsa)
- Ccr6 (C-C motif chemokine receptor 6): marker via orthology, IEA based on CCR6 (Hsa)
- H2-Eb1 (histocompatibility 2, class II antigen E beta): implicated via orthology, IEA based on HLA-DRB1 (Hsa)
- Cxcl2 (C-X-C motif chemokine ligand 2): marker via orthology, IEA based on CXCL1 (Hsa)
- Alox5 (arachidonate 5-lipoxygenase): marker via orthology, IEA based on ALOX5 (Hsa)
- Ang2 (angiogenin, ribonuclease A family, member 2): marker via orthology, IEA based on ANG (Hsa)
- Dmbt1 (deleted in malignant brain tumors 1): marker via orthology, IEA based on Dmbt1 (Rno)
- Alox12 (arachidonate 12-lipoxygenase): marker via orthology, IEA based on ALOX12 (Hsa)
- Ccl1 (C-C motif chemokine ligand 1): marker via orthology, IEA based on CCL1 (Hsa)
- H2-K1 (histocompatibility 2, K1, K region): implicated via orthology, IEA based on HLA-B (Hsa)
- H2-M3 (histocompatibility 2, M region locus 3): implicated via orthology, IEA based on HLA-B (Hsa)
- Ccl26 (C-C motif chemokine ligand 26): marker via orthology, IEA based on CCL26 (Hsa)
- Il17a (interleukin 17A): marker via orthology, IEA based on IL17A (Hsa)
- Adrb2 (adrenergic receptor, beta 2): implicated via orthology, IEA based on ADRB2 (Hsa)
- H2-Q10 (histocompatibility 2, Q region locus 10): implicated via orthology, IEA based on HLA-B (Hsa)
- Gstm2 (glutathione S-transferase, mu 2): implicated via orthology, IEA based on GSTM1 (Hsa)
- Cysltr1 (cysteinyl leukotriene receptor 1): implicated via orthology, IEA based on CYSLTR1 (Hsa)
- Cxcl3 (C-X-C motif chemokine ligand 3): marker via orthology, IEA based on CXCL1 (Hsa)
- Hgf (hepatocyte growth factor): marker via orthology, IEA based on HGF (Hsa)
- Ptgdr2 (prostaglandin D2 receptor 2): marker via orthology, IEA based on PTGDR2 (Hsa)
- Lepr (leptin receptor): marker via orthology, IEA based on LEPR (Hsa)
- Sod1 (superoxide dismutase 1, soluble): marker via orthology, IEA based on SOD1 (Hsa)
- Il17f (interleukin 17F): marker via orthology, IEA based on IL17F (Hsa)
- Abcb1b (ATP-binding cassette, sub-family B member 1B): marker via orthology, IEA based on ABCB1 (Hsa)
- H2-Q4 (histocompatibility 2, Q region locus 4): implicated via orthology, IEA based on HLA-B (Hsa)
- Ccl12 (C-C motif chemokine ligand 12): marker via orthology, IEA based on CCL2 (Hsa)
- Pon1 (paraoxonase 1): marker via orthology, IEA based on PON1 (Hsa)
- Met (met proto-oncogene, receptor tyrosine kinase): marker via orthology, IEA based on MET (Hsa)
- H2-Ab1 (histocompatibility 2, class II antigen A, beta 1): implicated via orthology, IEA based on HLA-DQB1 (Hsa)
- Ang6 (angiogenin, ribonuclease A family, member 6): marker via orthology, IEA based on ANG (Hsa)
- Tnc (tenascin C): marker via orthology, IEA based on TNC (Hsa)
- Alox15 (arachidonate 15-lipoxygenase): marker via orthology, IEA based on ALOX15 (Hsa)
- Ifng (interferon gamma): marker via orthology, IEA based on IFNG (Hsa)
- H2-Q1 (histocompatibility 2, Q region locus 1): implicated via orthology, IEA based on HLA-B (Hsa)
- Plaur (plasminogen activator, urokinase receptor): marker via orthology, IEA based on PLAUR (Hsa)
- Chil6 (chitinase-like 6): marker via orthology, IEA based on CHIA (Hsa)
- Sod2 (superoxide dismutase 2, mitochondrial): marker via orthology, IEA based on SOD2 (Hsa)
- H2-M10.1 (histocompatibility 2, M region locus 10.1): implicated via orthology, IEA based on HLA-B (Hsa)
- Nos3 (nitric oxide synthase 3, endothelial cell): marker via orthology, IEA based on NOS3 (Hsa)
- Tlr7 (toll-like receptor 7): marker via orthology, IEA based on TLR7 (Hsa)
- Chil4 (chitinase-like 4): marker via orthology, IEA based on CHIA (Hsa)
- Fgf2 (fibroblast growth factor 2): marker via orthology, IEA based on FGF2 (Hsa)
- Mbl2 (mannose-binding lectin (protein C) 2): marker via orthology, IEA based on MBL2 (Hsa)
- Igf1 (insulin-like growth factor 1): marker via orthology, IEA based on IGF1 (Hsa)
- Egr1 (early growth response 1): marker via orthology, IEA based on EGR1 (Hsa)
- H2-Aa (histocompatibility 2, class II antigen A, alpha): implicated via orthology, IEA based on HLA-DQA1 (Hsa)
- H2-Q2 (histocompatibility 2, Q region locus 2): implicated via orthology, IEA based on HLA-B (Hsa)
- H2-M10.2 (histocompatibility 2, M region locus 10.2): implicated via orthology, IEA based on HLA-B (Hsa)
- Ppp1r9b (protein phosphatase 1, regulatory subunit 9B): marker via orthology, IEA based on PPP1R9B (Hsa)
- Ccl11 (C-C motif chemokine ligand 11): marker via orthology, IEA based on CCL11 (Hsa)
- Il22b (interleukin 22B): marker via orthology, IEA based on IL22 (Hsa)
- Ang (angiogenin, ribonuclease, RNase A family, 5): marker via orthology, IEA based on ANG (Hsa)
- Ccl24 (C-C motif chemokine ligand 24): marker via orthology, IEA based on CCL24 (Hsa)
- Chil3 (chitinase-like 3): marker via orthology, IEA based on CHIA (Hsa)
- Mmp1a (matrix metallopeptidase 1a (interstitial collagenase)): marker via orthology, IEA based on MMP1 (Hsa)
- H2-T23 (histocompatibility 2, T region locus 23): implicated via orthology, IEA based on HLA-B (Hsa)
- Tslp (thymic stromal lymphopoietin): marker via orthology, IEA based on TSLP (Hsa)
- Sod3 (superoxide dismutase 3, extracellular): marker via orthology, IEA based on SOD3 (Hsa)
- Il22 (interleukin 22): marker via orthology, IEA based on IL22 (Hsa)
- Il9 (interleukin 9): marker via orthology, IEA based on IL9 (Hsa)
- H2-L (histocompatibility 2, D region locus L): implicated via orthology, IEA based on HLA-B (Hsa)
- Gstt1 (glutathione S-transferase, theta 1): implicated via orthology, IEA based on GSTT1 (Hsa)
- H2-D1 (histocompatibility 2, D region locus 1): implicated via orthology, IEA based on HLA-B (Hsa)
- Icam1 (intercellular adhesion molecule 1): marker via orthology, IEA based on ICAM1 (Hsa)

Further genes annotated to more specific terms (155):
Ace Adam33 Adipoq Alox5ap Anxa2 Apoa4 Bcl2 Bdkrb1 Bdkrb2 C3 C3ar1 C4a C4b C5ar1 Casp1 Ccl17 Ccl22 Ccl4 Ccl5 Ccl7 Ccl8 Ccr3 Ccr5 Cd14 Cd274
Cd28 Cd40 Cd40lg Cd86 Cd8a Cdc42 Cdhr3 Cdkn1a Cfb Cftr Clec16a Clu Cma1 Crhr1 Crhr2 Ctla4 Cx3cl1 Cxcl5 Cxcr1 Cxcr2 Cyp27b1 Cyp2c29 Cyp2c37 Cyp2c38 Cyp2c39
Cyp2c50 Cyp2d10 Cyp2d11 Cyp2d12 Cyp2d22 Cyp2d26 Cyp2d34 Cyp2d40 Cyp2d9 Cysltr2 Dnah5 Edn1 Emsy Ercc1 F2 F2rl1 Fcer1a Fcgr4 Fga Fis1 Glcci1 Gpx3 Gsto1 Gstp1 Gstp2
Gstp3 Hbb-b1 Hbb-b2 Hbb-bh2 Hbb-bs Hbb-bt Hdc Hmox1 Hnmt Ifngr1 Ighe Il12rb1 Il13ra2 Il18 Il1b Il1r1 Il1rl1 Il1rn Il2 Il22ra1 Il23r Il25 Il3 Il4 Il4ra
Il5 Il6 Irak4 Itgb2 Lep Lpp Lta Ltc4s Mfn1 Mif Mir19a Ms4a2 Muc1 Muc5b Ngf Ngfr Nod1 Nod2 Npsr1 Nr3c1 Ntrk1 Opa1 Pcdh1 Pdgfb Plau
Pparg Prdm1 Prg2 Prkg1 Prkra Ptger2 Rnase2a Rora Scgb1a1 Scgb3a2 Serpine1 Sftpa1 Sftpd Smarcb1 Smchd1 Sox2 Tacr1 Tap1 Tbx21 Tbxa2r Tlr3 Tlr5 Tlr6 Tlr8 Tlr9
Tns1 Trp53 Txnl4a Wdr36 Xpc

Disease: nose disease
Disorders of the nose, general or unspecified.
Identifier: DOID:2825
Synonyms: disorder of the nose; nasal disease; Nasal Diseases; Nasal Disorder; nasal disorders; nose diseases
Parent terms: is a Otorhinolaryngologic Diseases; is a upper respiratory tract disease
Child terms with annotated genes: rhinoscleroma (2); paranasal sinus disease (48); nasal cavity disease (213); Nasal Polyps (3); Nose Neoplasms (14)
